PRDM8 (PR/SET domain 8)
Homo sapiens, ChEA3, Enrichr query co-occurrence library

Content: the 300 genes that most often appear with the factor in gene lists submitted for enrichment analysis

Co-occurring genes (299):
ANTXR2, PXDN, SERPINB8, EGR1, DPYSL2, BHLHE40, MRTFA, DLEC1, AURKB, NR4A2, ZEB2, LPAR1, PTP4A3, NR2F1, PTGS2, THBS1, PLPPR3, FOS, BASP1, OSER1, DUSP6, DUSP4, NPRL3, CADPS2, NCOA3,
CACNA1A, CXCL10, NRN1, PHLDA1, CHD6, NRP1, SGK1, NR4A3, DUSP5, LRIG1, CCND2, BHLHE22, MEIS2, EBF1, KCNMA1, NFIA, PDE4B, VIM, BCL11A, PTGER4, HOOK2, NELL2, SLIT2, CDKN1A, DPYSL3,
IGFBP3, KIT, GBP2, NFIB, NR2F2, JUN, NFIX, EGR2, NPTX1, RGS2, DDR2, BDNF, FAT4, NIBAN1, CYP1B1, CXCR4, SEMA3C, FST, SATB1, HHAT, PCDHB16, TNC, ETS1, CD44, MEF2C,
ENC1, TGFBI, LGALSL, ATF3, KLF4, PCDHGA5, CRISPLD2, SERPINE2, DUSP12, TINAGL1, PRDM1, BCL11B, VCAN, PLAU, TNFAIP3, NDRG1, RUNX2, FOSL2, ID2, CAMK2N1, EGR3, SOCS2, SPRY1, MLF2, THBD,
PDE4D, EPHA4, IRS2, NCALD, AFF3, TSHZ3, PLXNA1, CXXC1, SEMA3A, NT5E, EMP1, IGFBP6, GNG2, CYP26B1, FOSB, PMEPA1, CCN2, JUNB, ZBTB16, NUAK1, CPAMD8, INHBA, ABCA1, MICAL2, SMAD3,
DDIT4, GATA3, CCL2, HOOK1, MN1, LMO7, SMIM29, MAFB, SATB2, ANK1, FGFR1, AUTS2, SEMA7A, CRIM1, LHX2, SOCS3, PLXND1, NR4A1, NEGR1, ADM, SORL1, IGFBP5, EPAS1, COL5A1, PCDH7,
LEF1, PLAGL1, COL1A1, F2R, NPTX2, LOXL2, BTG2, AKAP12, ETV5, CPA4, TENM4, ANXA1, TXNIP, PTX3, TGFBR3, IL7R, VEGFA, CCN1, IFI44, FLRT2, HBEGF, NEUROD1, PDGFRA, NRCAM, OLFM1,
IER3, LTBP3, HEY1, CXCL12, ARL4C, CSTB, ZFPM2, MME, PLCB1, ITGA4, CELSR1, STMN2, PLPP3, CAV1, FZD9, SOX11, CDH2, AHNAK, CLSTN2, FZD2, NREP, FANCA, SERPINE1, ADAMTS1, KCNQ5,
CAVIN2, ID3, TRIB2, SOX4, NCKAP5, IFIT3, CSF1, PLXNC1, SPOCK1, FN1, CREB5, SNCA, PKN1, KLF6, BACH2, RORA, PDZD2, GNG11, IRX3, MEIS1, KCTD12, PLXNA4, HOPX, ONECUT2, PTPRE,
HECA, TOX, ANGPT1, SLC2A3, ST8SIA4, ENPP2, PID1, IL1B, NRIP3, SIPA1L2, IGFBP4, CNTN1, CSRNP1, DLX1, TSPAN2, PENK, SHANK2, PLAUR, GAP43, DDX11, HMGA2, TENM2, FHL2, SLC1A3, CDC42EP3,
IL1R1, TGFB2, PLXNA2, SOX9, ALCAM, TCF7L2, ITPR1, NAV2, NPPC, PRSS12, S1PR1, CXCL8, SLC7A11, CADM1, LGALS12, ADAM19, PRKCE, KLF2, NTM, MYC, BCL2, CHST15, NFIL3, ZFHX4, GASK1B,
MECOM, EBF3, EDN1, DACH1, PRNP, L1CAM, NOG, GFRA2, NRG1, TMEM158, RHOU, CLMP, TNS1, CYRIA, LTBP1, NEDD4L, RGS16, GEM, PGF, SDK1, GBP4, SYTL2, BMP6, IGFBP2
